PMC3514012 F5
Homo sapiens, Enrichr library PFOCR Pathways 2023

Study: PMC3514012
Set type: genes read from a pathway figure of a published paper
Resource: https://pfocr.wikipathways.org/

Genes (19):
- CCL12
- CCL2 (C-C motif chemokine ligand 2)
- CSF2 (colony stimulating factor 2)
- CXCL1 (C-X-C motif chemokine ligand 1)
- CXCL2 (C-X-C motif chemokine ligand 2)
- GZMB (granzyme B)
- IFNG (interferon gamma)
- IL17C (interleukin 17C)
- IL23A (interleukin 23 subunit alpha)
- IL32 (interleukin 32)
- IL36G (interleukin 36 gamma)
- IRAK2 (interleukin 1 receptor associated kinase 2)
- IRF1 (interferon regulatory factor 1)
- LCN2 (lipocalin 2)
- NFKB1 (nuclear factor kappa B subunit 1)
- NFKB2 (nuclear factor kappa B subunit 2)
- NFKBIA (NFKB inhibitor alpha)
- RELB (RELB proto-oncogene, NF-kB subunit)
- TRAF3IP2 (TRAF3 interacting protein 2)
